Organism: Rattus norvegicus
Source: Alliance of Genome Resources disease annotations
Evidence codes: IEA electronic annotation

Associated genes (1):
- Ttc21a (tetratricopeptide repeat domain 21A): implicated via orthology, IEA based on TTC21A (Hsa)

Disease: spermatogenic failure 37
A spermatogenic failure characterized by multiple morphologic abnormalities of the flagella, asthenoteratozoospermia, and infertility that has material basis in homozygous or compound heterozygous mutation in the TTC21A gene on chromosome 3p22.2.
Identifier: DOID:0111927
Synonyms: SPGF37
Parent terms: is a autosomal recessive disease; is a spermatogenic failure
